epidermolysis bullosa dystrophica
Xenopus tropicalis, Alliance of Genome Resources disease annotations

An epidermolysis bullosa that is characterized by formation of recurrent blisters secondary to minor trauma in the skin and mucosa, especially in the hands, feet, knees, and elbows, and has material basis in mutation in COL7A1 gene, which encodes a protein that assists assembly of type VII collagen.

Identifier: DOID:4959
Synonyms: dystrophic epidermolysis bullosa; dystrophic epidermolysis bullosas; EBR1; RDEB
Parent terms: is a epidermolysis bullosa; is a collagen disease
Child terms with annotated genes: recessive dystrophic epidermolysis bullosa (2); autosomal dominant dystrophic epidermolysis bullosa (1); pretibial dystrophic epidermolysis bullosa (1); transient bullous dermolysis of the newborn (1)
Evidence codes: IEA electronic annotation

Associated genes (2):
- mmp1 (matrix metallopeptidase 1): implicated via orthology, IEA based on MMP1 (Hsa)
- col7a1 (collagen type VII alpha 1 chain): implicated via orthology, IEA based on COL7A1 (Hsa)

Further genes annotated to more specific terms (1):
grip1
